# PMC9171028-Table2.XLS-Supplementary Material 2-SP100 SP100

Organism: Homo sapiens
Source: Enrichr library Rummagene transcription factors
Set type: gene sets mined from supplementary tables of open-access papers
Resource: https://rummagene.com/

Genes (13):
ITK, MBP, HSDL2, REPS1, IFITM3, CCL5, SH2D6, FCRL2, RARA, HAPLN3, PARVG, GPT2, IFITM2

Study: PMC9171028
